Gene set: MYELOID NODE1536
Species: Homo sapiens
Database: SignatureDB (Staudt laboratory)

Genes (19):
- AIF1
- CFP
- CYBB
- FCN1
- HCK
- HK3
- ITGB2
- LILRB1
- LILRB2
- LILRB3
- LST1
- MNDA
- NCF2
- RNASE6
- SPI1
- STX11
- TLR2
- TLR8
- TYROBP
